Gene set: TG(22:1(13Z)/22:2(13Z,16Z)/20:2n6)
Species: Homo sapiens
Database: Harmonizome dataset HMDB Metabolites of Enzymes
Link: http://www.hmdb.ca/metabolites/HMDB51752
Set type: metabolite
Association: protein-metabolite associations by manual literature curation
Measurement: association by literature curation

Genes (34):
LIPC, LIPG, LPL, MOGAT2, CETP, APOC3, PNPLA4, SLC27A1, MOGAT3, CD36, APOE, P4HB, MTTP, APOB, MOGAT1, DGAT2, CPT1A, CPT1B, PLB1, APOA4, PNPLA3, LIPE, CEL, PNLIP, CES1,
MGLL, APOA5, PNLIPRP1, APOA1, CPT2, PNLIPRP2, LIPA, LIPF, DGAT1
